Organism: Homo sapiens
Source: Enrichr library Achilles fitness
Set type: genes whose shRNA knockdown changes the fitness of a cancer cell line more than in other lines
Resource: http://www.broadinstitute.org/achilles

Fitness increased (92):
ACP7, ACTL6A, ACTR3, ADA2, AGAP6, API5, ATP5F1C, AUP1, AVIL, CAPZB, CCT5, CD109, CHAF1A, COPZ1, COX6A1, CPB2, DLX3, DMRT3, EFTUD2, EIF2B3, EIF2S2, ELP3, FAM120A, FAU, GBA2,
GLYCTK, GPR143, HNRNPK, IKZF4, ILK, ITGAV, ITGB3BP, LPAR1, LSM7, MAPKBP1, MED14, MED19, METAP2, METTL4, MS4A2, MYH7, NAT10, NDUFB8, NDUFC2-KCTD14, NRTN, NUAK1, NUP214, OR56B1, PAFAH1B1, PCDHA10,
PIK3CB, PRDM2, PRKCSH, PRMT1, PRPF6, PSMA3, PSMB6, PSMC3, RAC1, RBM26, RGS4, RNF168, RNF217, RPL6, RPS10, RPS10-NUDT3, SGPP1, SLC26A2, SLC30A8, SNRPB, SPEN, SPINK4, SPSB1, SSX3, SSX4,
SSX4B, SSX5, SSX6P, ST13P4, STAT5A, SUB1, TUBB, UBE2J1, UGT2A1, USF2, ZC3H18, ZFAND3, ZFP36L1, ZNF358, ZNF79, ZNF793, ZNF91

Fitness decreased (116):
FN3K, RAB21, CYP1A2, KLK4, UGT2B15, PHLPP1, TRMT1, HSD17B11, GJA3, RSAD1, GIT2, CNTRL, MTHFD1L, CD3G, UGT2B17, MED30, CTR9, AASDHPPT, APBB3, U2AF1L4, NTRK3, ZNF766, RYK, MLKL, TPK1,
TCF3, IQGAP2, ARL3, PLA2G6, MGAT2, BCL2L1, CLSTN2, SKIL, GUCY1A2, ROCK2, ACSL6, MS4A7, MTNR1B, GMDS, ABHD16B, ZNF382, NAA20, NCBP2, RGS17, GTPBP3, ZNF792, PRDX6, GNG7, CLEC3B, ESRRA,
KCNK10, SLC23A1, ARHGEF1, NUP58, UGCG, PDE6G, SEMA5A, CPLANE2, TAF3, RNF19B, CPN1, LOC441528, ANXA7, RUNDC3A, CDH3, SLC6A20, STRN, HYAL1, SNTB2, CCR7, DSCAML1, VPS28, ATP10A, CKM, CELSR1,
PAX9, ITGA6, BST2, OR13A1, MMP13, NLRP3, GATAD2A, ARHGAP15, ZNF568, SLC25A15, AIPL1, HNF4G, GVINP1, FOXD3, LIPE, MBOAT7, WFDC10B, SGCB, HRK, METTL14, PYROXD1, PCDHB4, SMU1, FREM1, USP40,
BIRC2, ERCC6, EDAR, HRG, AP1S2, NAPEPLD, CD1C, H3C7, MPG, TTLL1, RAB43, CENPN, CBS, TXNDC8, ENAM, RAB35

Gene list: NCIH2171-lung
